# cellular response to water deprivation

Organism: Saccharomyces cerevisiae S288C
Source: Gene Ontology annotations
Aspect: biological process
Evidence codes: IMP mutant phenotype; ISM sequence model

Any process that results in a change in state or activity of a cell (in terms of movement, secretion, enzyme production, gene expression, etc.) as a result of deprivation of water.

Genes annotated directly (3):
- ROQ1 (Roq1p): involved in, IMP PMID:21420397; ISM PMID:10681550
- SIP18 (Sip18p): involved in, IMP PMID:21420397
- YNL190W (uncharacterized protein): involved in, IMP PMID:22442684; ISM PMID:10681550

Further genes annotated to more specific terms (3):
STF2 NTH1 TPS1

Identifier: GO:0042631
Synonyms: cellular response to drought
Parent terms: is a response to water deprivation; is a cellular response to stress; is a cellular response to water stimulus
Child terms with annotated genes: cellular response to desiccation (3)
